GO term: negative regulation of skeletal muscle tissue development
Species: Homo sapiens
Database: Gene Ontology annotations
Description: Any process that stops, prevents, or reduces the frequency, rate or extent of skeletal muscle tissue development.
Identifier: GO:0048642
Synonyms: down regulation of skeletal muscle development; down-regulation of skeletal muscle development; downregulation of skeletal muscle development
Parent terms: is a negative regulation of striated muscle tissue development; is a regulation of skeletal muscle tissue development
Regulates: negatively regulates skeletal muscle tissue development
Aspect: biological process
Evidence codes: IDA direct assay; ISS sequence or structural similarity

Genes annotated directly (2):
- TGFB1 (transforming growth factor beta 1): involved in, IDA PMID:9770491
- USP19 (ubiquitin specific peptidase 19): involved in, ISS
